GO term: mannosidase activity
Species: Candida tropicalis MYA-3404
Database: Gene Ontology annotations
Description: Catalysis of the hydrolysis of mannosyl compounds, substances containing a group derived from a cyclic form of mannose or a mannose derivative.
Identifier: GO:0015923
Parent terms: is a hydrolase activity, hydrolyzing O-glycosyl compounds
Child terms with annotated genes: alpha-mannosidase activity (6)
Aspect: molecular function
Evidence codes: IEA electronic annotation

Genes annotated directly (2):
- AMS1 (alpha-mannosidase): enables, IEA
- CTRG_00162 (alpha-mannosidase): enables, IEA

Further genes annotated to more specific terms (4):
- DFG5 (putative mannan endo-1,6-alpha-mannosidase)
- DCW1 (putative mannan endo-1,6-alpha-mannosidase)
- CTRG_01440 (alpha-1,2-mannosidase MNL1)
- MNS1 (mannosyl-oligosaccharide 1,2-alpha-mannosidase)
